Phenotype: mesothoracic v'es3 neuron
Species: Drosophila melanogaster
Database: FlyBase phenotype annotations (phenotypic class, or the anatomical structure affected)
Description: V'es3 neuron of the mesothoracic segment. It is located dorsal to the v'esB neuron.
Identifier: FBbt:00002132
Parent terms: is a mesothoracic neuron; is a v'es3 neuron; is a mesothoracic posterior fascicle neuron

Genes whose perturbation gives this phenotype (1):
- Poxn (Pox neuro): Poxn<70> PMID:11277402
